Set: Hallux rigidus
Species: Homo sapiens
Database: Enrichr library PheWeb 2019
Set type: genes mapped to variants associated with a trait
Resource: http://pheweb.sph.umich.edu/

Genes (29):
- ANKRD46 (ankyrin repeat domain 46)
- ARL6 (ARF like GTPase 6)
- BTF3L4 (basic transcription factor 3 like 4)
- C1orf185 (chromosome 1 open reading frame 185)
- CACNB2 (calcium voltage-gated channel auxiliary subunit beta 2)
- CC2D1B (coiled-coil and C2 domain containing 1B)
- CDH11 (cadherin 11)
- CDKN2C (cyclin dependent kinase inhibitor 2C)
- CDYL (chromodomain Y like)
- DNER (delta/notch like EGF repeat containing)
- EOMES (eomesodermin)
- EPC1 (enhancer of polycomb 1)
- FAF1 (Fas associated factor 1)
- KTI12 (KTI12 chromatin associated homolog)
- LAMA1 (laminin subunit alpha 1)
- LYPD6 (LY6/PLAUR domain containing 6)
- NLGN4X (neuroligin 4 X-linked)
- ORC1 (origin recognition complex subunit 1)
- PCDH15 (protocadherin related 15)
- PDZRN3 (PDZ domain containing ring finger 3)
- PPP4R2 (protein phosphatase 4 regulatory subunit 2)
- RPP14 (ribonuclease P/MRP subunit p14)
- RRP15 (ribosomal RNA processing 15 homolog)
- THSD4 (thrombospondin type 1 domain containing 4)
- TSLIG3A (tRNA splicing ligase complex subunit 3A)
- TXNDC12 (thioredoxin domain containing 12)
- USP25 (ubiquitin specific peptidase 25)
- WWTR1 (WW domain containing transcription regulator 1)
- ZFYVE9 (zinc finger FYVE-type containing 9)
